Phenotype: resistance to chemicals: decreased (fluconazole) (part 2 of 2)
Species: Saccharomyces cerevisiae S288C
Database: Saccharomyces Genome Database phenotype annotations
Parent terms: is a resistance to chemicals: decreased

Genes whose perturbation gives this phenotype, continued:
- OLE1: conditional, classical genetics PMID:36368908
- OPI3: null, systematic mutation set PMID:21179023
- ORC5: overexpression, systematic mutation set, exacerbates toxicity PMID:27693355
- OST5 (dolichyl-diphosphooligosaccharide--protein glycotransferase subunit): null, systematic mutation set PMID:21179023
- PAC1 (Pac1p): null, systematic mutation set PMID:21179023
- PAL1 (Pal1p): overexpression, systematic mutation set, exacerbates toxicity PMID:27693355
- PAM17: overexpression, systematic mutation set, exacerbates toxicity PMID:27693355
- PAN3: null, systematic mutation set PMID:21179023
- PAP1: overexpression, systematic mutation set, exacerbates toxicity PMID:27693355
- PAT1: null, systematic mutation set, weak sensitivity PMID:14661025
- PBP2: overexpression, systematic mutation set, exacerbates toxicity PMID:27693355
- PCA1: overexpression, systematic mutation set, exacerbates toxicity PMID:27693355
- PCL6: overexpression, systematic mutation set, exacerbates toxicity PMID:27693355
- PDE2: overexpression, systematic mutation set, exacerbates toxicity PMID:27693355
- PDR1: null, heterozygous diploid, systematic mutation set PMID:24360837
- PDR16: null, systematic mutation set, moderate sensitivity PMID:14661025; null, classical genetics, gradient plate assay PMID:20016005; null, heterozygous diploid, systematic mutation set PMID:24360837; 1 more
- PDR3: null, classical genetics PMID:34753419
- PDR5: null, systematic mutation set, strong sensitivity PMID:14661025; reduction of function, classical genetics, YPD PMID:18356296; reduction of function, classical genetics PMID:18356296; 3 more
- PEP7: overexpression, systematic mutation set, exacerbates toxicity PMID:27693355
- PEP8: null, systematic mutation set PMID:21179023
- PER1: null, systematic mutation set PMID:21179023
- PEX1: null, systematic mutation set PMID:21179023
- PEX34: overexpression, systematic mutation set, exacerbates toxicity PMID:27693355
- PFU1: overexpression, systematic mutation set, exacerbates toxicity PMID:27693355
- PGI1: overexpression, systematic mutation set, exacerbates toxicity PMID:27693355
- PHD1: overexpression, systematic mutation set, exacerbates toxicity PMID:27693355
- PHO87: overexpression, systematic mutation set, exacerbates toxicity PMID:27693355
- PIL1: reduction of function, systematic mutation set PMID:34663920
- PKH1: null, systematic mutation set PMID:21179023
- PKR1: null, systematic mutation set, weak sensitivity PMID:14661025; null, systematic mutation set PMID:21179023
- PMR1: null, systematic mutation set PMID:21179023; overexpression, systematic mutation set, exacerbates toxicity PMID:27693355
- PPH21: null, systematic mutation set PMID:21179023
- PPH3: null, systematic mutation set PMID:21179023
- PPR1 (Ppr1p): overexpression, systematic mutation set, exacerbates toxicity PMID:27693355
- PPZ1: overexpression, systematic mutation set, exacerbates toxicity PMID:27693355
- PPZ2: overexpression, systematic mutation set, exacerbates toxicity PMID:27693355
- PRK1: overexpression, systematic mutation set, exacerbates toxicity PMID:27693355
- PRR2: overexpression, systematic mutation set, exacerbates toxicity PMID:27693355
- PRT1: overexpression, systematic mutation set, exacerbates toxicity PMID:27693355
- PSK2: null, systematic mutation set PMID:21179023
- PSP1: overexpression, systematic mutation set, exacerbates toxicity PMID:27693355
- PSP2: null, systematic mutation set PMID:21179023
- PSY3: null, systematic mutation set PMID:21179023
- PSY4: null, systematic mutation set PMID:21179023
- PTC4: overexpression, systematic mutation set, exacerbates toxicity PMID:27693355
- PTK2: null, systematic mutation set PMID:21179023; overexpression, systematic mutation set, exacerbates toxicity PMID:27693355
- PTR2: null, homozygous diploid, systematic mutation set PMID:24360837
- PUF6: null, systematic mutation set PMID:21179023
- PUS4: overexpression, systematic mutation set, exacerbates toxicity PMID:27693355
- QCR10: null, heterozygous diploid, systematic mutation set PMID:24360837
- RAD1: null, systematic mutation set PMID:21179023
- RAD4 (Rad4p): null, systematic mutation set PMID:21179023
- RAD53: overexpression, systematic mutation set, exacerbates toxicity PMID:27693355
- RAD55: null, systematic mutation set PMID:21179023; reduction of function, systematic mutation set PMID:34663920
- RAP1: overexpression, systematic mutation set, exacerbates toxicity PMID:27693355
- RAV1: null, systematic mutation set, weak sensitivity PMID:14661025; null, systematic mutation set PMID:21179023
- RBS1: overexpression, systematic mutation set, exacerbates toxicity PMID:27693355
- RCO1: null, systematic mutation set PMID:21179023
- RDH54: null, systematic mutation set PMID:21179023; overexpression, systematic mutation set, exacerbates toxicity PMID:27693355
- REC104 (Rec104p): null, systematic mutation set PMID:21179023
- REG1: overexpression, systematic mutation set, exacerbates toxicity PMID:27693355
- RGA1: overexpression, systematic mutation set, exacerbates toxicity PMID:27693355
- RHO2 (Rho family GTPase RHO2): overexpression, systematic mutation set, exacerbates toxicity PMID:27693355
- RHO5: overexpression, systematic mutation set, exacerbates toxicity PMID:27693355
- RIC1: null, systematic mutation set PMID:21179023
- RIM101: null, systematic mutation set, moderate sensitivity PMID:14661025; null, systematic mutation set PMID:21179023
- RIM13: null, systematic mutation set, weak sensitivity PMID:14661025; null, homozygous diploid, systematic mutation set PMID:24360837
- RIM15: reduction of function, systematic mutation set PMID:34663920
- RIM20: null, systematic mutation set, weak sensitivity PMID:14661025; null, systematic mutation set PMID:21179023; null, homozygous diploid, systematic mutation set PMID:24360837
- RIM21: null, systematic mutation set, moderate sensitivity PMID:14661025; null, systematic mutation set PMID:21179023; null, homozygous diploid, systematic mutation set PMID:24360837
- RIM9: null, systematic mutation set, weak sensitivity PMID:14661025
- RLM1: overexpression, systematic mutation set, exacerbates toxicity PMID:27693355
- ROD1 (Rod1p): overexpression, systematic mutation set, exacerbates toxicity PMID:27693355
- ROX1: overexpression, systematic mutation set, exacerbates toxicity PMID:27693355
- RPC53: reduction of function, systematic mutation set PMID:34663920
- RPD3: null, classical genetics PMID:34753419; null, classical genetics PMID:35336175
- RPH1: overexpression, systematic mutation set, exacerbates toxicity PMID:27693355
- RPN4: null, systematic mutation set, moderate sensitivity PMID:14661025; null, systematic mutation set PMID:21179023; overexpression, systematic mutation set, exacerbates toxicity PMID:27693355
- RRD1: null, systematic mutation set PMID:21179023
- RRN3: overexpression, systematic mutation set, exacerbates toxicity PMID:27693355
- RSA3: null, systematic mutation set PMID:21179023
- RSC3: overexpression, systematic mutation set, exacerbates toxicity PMID:27693355
- RSP5: overexpression, systematic mutation set, exacerbates toxicity PMID:27693355
- RTG2 (Rtg2p): null, systematic mutation set PMID:21179023
- RTK1: overexpression, systematic mutation set, exacerbates toxicity PMID:27693355
- RTS1: null, systematic mutation set PMID:21179023
- RTT101: overexpression, systematic mutation set, exacerbates toxicity PMID:27693355
- RTT106 (Rtt106p): null, classical genetics PMID:35413952
- RVS167: null, systematic mutation set, weak sensitivity PMID:14661025; null, systematic mutation set PMID:21179023
- RXT3: null, systematic mutation set PMID:21179023
- SAC6: null, systematic mutation set, weak sensitivity PMID:14661025
- SAP155 (Sap155p): null, classical genetics PMID:20608983
- SAP185: overexpression, systematic mutation set, exacerbates toxicity PMID:27693355
- SBE2: overexpression, systematic mutation set, exacerbates toxicity PMID:27693355
- SCD5 (Scd5p): overexpression, systematic mutation set, exacerbates toxicity PMID:27693355
- SDT1: overexpression, systematic mutation set, exacerbates toxicity PMID:27693355
- SEC23: overexpression, systematic mutation set, exacerbates toxicity PMID:27693355
- SEC28: overexpression, systematic mutation set, exacerbates toxicity PMID:27693355
- SED5: overexpression, systematic mutation set, exacerbates toxicity PMID:27693355
- SEG1: overexpression, systematic mutation set, exacerbates toxicity PMID:27693355
- SEM1: null, systematic mutation set PMID:21179023
- SEO1: overexpression, systematic mutation set, exacerbates toxicity PMID:27693355
- SET1: null, classical genetics PMID:29263028
- SET4: overexpression, systematic mutation set, exacerbates toxicity PMID:27693355
- SET6: null, heterozygous diploid, systematic mutation set PMID:24360837
- SFB3: overexpression, systematic mutation set, exacerbates toxicity PMID:27693355
- SFI1: overexpression, systematic mutation set, exacerbates toxicity PMID:27693355
- SGN1: null, systematic mutation set PMID:21179023; overexpression, systematic mutation set, exacerbates toxicity PMID:27693355
- SHE4 (She4p): null, systematic mutation set, strong sensitivity PMID:14661025
- SIC1: reduction of function, systematic mutation set PMID:34663920
- SIN4: null, heterozygous diploid, systematic mutation set PMID:24360837
- SIT4: null, classical genetics PMID:20608983
- SIW14: null, systematic mutation set PMID:21179023
- SKG3: overexpression, systematic mutation set, exacerbates toxicity PMID:27693355
- SKG6: overexpression, systematic mutation set, exacerbates toxicity PMID:27693355
- SKN7: overexpression, systematic mutation set, exacerbates toxicity PMID:27693355
- SKO1: null, systematic mutation set PMID:21179023
- SKP2: overexpression, systematic mutation set, exacerbates toxicity PMID:27693355
- SKY1: overexpression, systematic mutation set, exacerbates toxicity PMID:27693355
- SLA1: null, systematic mutation set, weak sensitivity PMID:14661025; null, systematic mutation set PMID:21179023
- SLF1: overexpression, systematic mutation set, exacerbates toxicity PMID:27693355
- SLG1: overexpression, systematic mutation set, exacerbates toxicity PMID:27693355
- SLI15: overexpression, systematic mutation set, exacerbates toxicity PMID:27693355
- SLM1: overexpression, systematic mutation set, exacerbates toxicity PMID:27693355
- SLM2: overexpression, systematic mutation set, exacerbates toxicity PMID:27693355
- SLN1: overexpression, systematic mutation set, exacerbates toxicity PMID:27693355
- SLT2 (mitogen-activated serine/threonine-protein kinase SLT2): null, systematic mutation set, weak sensitivity PMID:14661025; null, systematic mutation set PMID:21179023
- SLX9: null, systematic mutation set PMID:21179023
- SLY41: overexpression, systematic mutation set, exacerbates toxicity PMID:27693355
- SMF2: overexpression, systematic mutation set, exacerbates toxicity PMID:27693355
- SMP1: overexpression, systematic mutation set, exacerbates toxicity PMID:27693355
- SMY2: overexpression, systematic mutation set, exacerbates toxicity PMID:27693355
- SNC2: null, systematic mutation set, weak sensitivity PMID:14661025; null, systematic mutation set PMID:21179023
- SND3: null, systematic mutation set, weak sensitivity PMID:14661025
- SNF3: null, systematic mutation set PMID:21179023
- SNT1: overexpression, systematic mutation set, exacerbates toxicity PMID:27693355
- SOL1: overexpression, systematic mutation set, exacerbates toxicity PMID:27693355
- SPA2: null, systematic mutation set PMID:21179023
- SPC110: overexpression, systematic mutation set, exacerbates toxicity PMID:27693355
- SPC72: overexpression, systematic mutation set, exacerbates toxicity PMID:27693355
- SPF1: null, systematic mutation set PMID:21179023
- SPO23: overexpression, systematic mutation set, exacerbates toxicity PMID:27693355
- SPO77: overexpression, systematic mutation set, exacerbates toxicity PMID:27693355
- SPT20: null, systematic mutation set, strong sensitivity PMID:14661025
- SPT21: overexpression, systematic mutation set, exacerbates toxicity PMID:27693355
- SPT23: overexpression, systematic mutation set, exacerbates toxicity PMID:27693355
- SPT3: null, systematic mutation set, moderate sensitivity PMID:14661025
- SPT4 (transcription elongation factor SPT4): null, systematic mutation set, moderate sensitivity PMID:14661025
- SPT6: overexpression, systematic mutation set, exacerbates toxicity PMID:27693355
- SPT8: null, systematic mutation set PMID:21179023
- SQS1: overexpression, systematic mutation set, exacerbates toxicity PMID:27693355; reduction of function, systematic mutation set PMID:34663920
- SRB2: null, systematic mutation set PMID:21179023
- SRB8: null, systematic mutation set PMID:21179023
- SRC1: null, systematic mutation set PMID:21179023
- SRO7: null, systematic mutation set PMID:21179023
- SRS2: overexpression, systematic mutation set, exacerbates toxicity PMID:27693355
- SSD1: null, systematic mutation set PMID:21179023; overexpression, systematic mutation set, exacerbates toxicity PMID:27693355
- SSK1: overexpression, systematic mutation set, exacerbates toxicity PMID:27693355
- SSK22 (mitogen-activated protein kinase kinase kinase SSK22): overexpression, systematic mutation set, exacerbates toxicity PMID:27693355
- STB1: null, systematic mutation set PMID:21179023
- STB3: overexpression, systematic mutation set, exacerbates toxicity PMID:27693355
- STE20: null, systematic mutation set PMID:21179023; overexpression, systematic mutation set, exacerbates toxicity PMID:27693355
- STE4: overexpression, systematic mutation set, exacerbates toxicity PMID:27693355
- STE5: overexpression, systematic mutation set, exacerbates toxicity PMID:27693355
- STN1: overexpression, systematic mutation set, exacerbates toxicity PMID:27693355
- STP22: null, systematic mutation set, strong sensitivity PMID:14661025
- STP3: overexpression, systematic mutation set, exacerbates toxicity PMID:27693355
- SUM1: null, systematic mutation set, weak sensitivity PMID:14661025; overexpression, systematic mutation set, exacerbates toxicity PMID:27693355
- SUR1: overexpression, systematic mutation set, exacerbates toxicity PMID:27693355
- SUT1: overexpression, systematic mutation set, exacerbates toxicity PMID:27693355
- SWA2: null, classical genetics PMID:22851130
- SWC3: null, systematic mutation set PMID:21179023
- SWC5: null, systematic mutation set PMID:21179023
- SWH1: overexpression, systematic mutation set, exacerbates toxicity PMID:27693355
- SWI5: null, systematic mutation set PMID:21179023; overexpression, systematic mutation set, exacerbates toxicity PMID:27693355
- SYH1: overexpression, systematic mutation set, exacerbates toxicity PMID:27693355
- SYP1: overexpression, systematic mutation set, exacerbates toxicity PMID:27693355
- TAF12: null, heterozygous diploid, systematic mutation set PMID:24360837
- TAT1: overexpression, systematic mutation set, exacerbates toxicity PMID:27693355
- TBF1: overexpression, systematic mutation set, exacerbates toxicity PMID:27693355
- TDA11: overexpression, systematic mutation set, exacerbates toxicity PMID:27693355
- TDA9: overexpression, systematic mutation set, exacerbates toxicity PMID:27693355
- TDP1: null, systematic mutation set PMID:21179023
- TEA1: overexpression, systematic mutation set, exacerbates toxicity PMID:27693355
- TGL5: overexpression, systematic mutation set, exacerbates toxicity PMID:27693355
- THI7: overexpression, systematic mutation set, exacerbates toxicity PMID:27693355
- THP2: null, systematic mutation set PMID:21179023
- TIF4631: overexpression, systematic mutation set, exacerbates toxicity PMID:27693355
- TIF4632: overexpression, systematic mutation set, exacerbates toxicity PMID:27693355
- TIS11: overexpression, systematic mutation set, exacerbates toxicity PMID:27693355
- TLD1: null, classical genetics PMID:34482605
- TLG2: null, systematic mutation set PMID:21179023
- TOD6: overexpression, systematic mutation set, exacerbates toxicity PMID:27693355
- TOF1: null, systematic mutation set PMID:21179023
- TOF2: null, systematic mutation set PMID:21179023
- TOP1: null, systematic mutation set PMID:21179023; overexpression, systematic mutation set, exacerbates toxicity PMID:27693355
- TPK2: overexpression, systematic mutation set, exacerbates toxicity PMID:27693355
- TPK3: overexpression, systematic mutation set, exacerbates toxicity PMID:27693355
- TPO3: null, classical genetics PMID:24576949
- TPS1: null, systematic mutation set, moderate sensitivity PMID:14661025; null, systematic mutation set PMID:21179023
- TRA1: null, classical genetics PMID:37889998
- TRF5: null, systematic mutation set PMID:21179023
- TRM11 (tRNA (guanine-N2-)-methyltransferase): overexpression, systematic mutation set, exacerbates toxicity PMID:27693355
- TRM44: overexpression, systematic mutation set, exacerbates toxicity PMID:27693355
- TRS65: null, systematic mutation set PMID:21179023
- TRS85: null, systematic mutation set PMID:21179023
- TSA1: null, systematic mutation set PMID:21179023
- TSR3: null, systematic mutation set PMID:21179023
- TUB2: overexpression, systematic mutation set, exacerbates toxicity PMID:27693355
- UBC13: null, systematic mutation set PMID:21179023
- UBI4: null, systematic mutation set PMID:21179023
- UBP11: overexpression, systematic mutation set, exacerbates toxicity PMID:27693355
- UBP12: overexpression, systematic mutation set, exacerbates toxicity PMID:27693355
- UBP14: null, systematic mutation set PMID:21179023
- UBP3: null, systematic mutation set PMID:21179023; overexpression, systematic mutation set, exacerbates toxicity PMID:27693355
- UBP6: null, systematic mutation set PMID:21179023
- UBX7: overexpression, systematic mutation set, exacerbates toxicity PMID:27693355
- UCC1: overexpression, systematic mutation set, exacerbates toxicity PMID:27693355
- UFD2: null, systematic mutation set PMID:21179023
- ULP1: overexpression, systematic mutation set, exacerbates toxicity PMID:27693355
- ULP2: overexpression, systematic mutation set, exacerbates toxicity PMID:27693355
- UME1: null, systematic mutation set PMID:21179023
- UME6: null, classical genetics PMID:34753419
- UPC2: null, classical genetics PMID:18675371; null, heterozygous diploid, systematic mutation set PMID:24360837; null, homozygous diploid, systematic mutation set PMID:24360837; 1 more
- URC2: overexpression, systematic mutation set, exacerbates toxicity PMID:27693355
- URE2: null, systematic mutation set, weak sensitivity PMID:14661025; overexpression, systematic mutation set, exacerbates toxicity PMID:27693355
- USA1: null, systematic mutation set PMID:21179023
- UTR1: null, homozygous diploid, systematic mutation set PMID:24360837
- VAC14: null, systematic mutation set PMID:21179023
- VAC7: overexpression, systematic mutation set, exacerbates toxicity PMID:27693355
- VAM3: null, systematic mutation set PMID:21179023
- VAM7: null, systematic mutation set, weak sensitivity PMID:14661025
- VHS1: overexpression, systematic mutation set, exacerbates toxicity PMID:27693355
- VHS2 (Vhs2p): overexpression, systematic mutation set, exacerbates toxicity PMID:27693355
- VID22: null, systematic mutation set, weak sensitivity PMID:14661025
- VIK1: overexpression, systematic mutation set, exacerbates toxicity PMID:27693355
- VMA11 (H(+)-transporting V0 sector ATPase subunit c'): null, systematic mutation set, strong sensitivity PMID:14661025
- VMA13: null, systematic mutation set, weak sensitivity PMID:14661025
- VMA4: null, homozygous diploid, systematic mutation set PMID:24360837
- VPH1: overexpression, systematic mutation set, exacerbates toxicity PMID:27693355
- VPH2: null, systematic mutation set, weak sensitivity PMID:14661025
- VPS1: null, systematic mutation set, weak sensitivity PMID:14661025
- VPS21: null, systematic mutation set, weak sensitivity PMID:14661025; overexpression, systematic mutation set, exacerbates toxicity PMID:27693355
- VPS25: null, systematic mutation set, strong sensitivity PMID:14661025
- VPS27: null, systematic mutation set PMID:21179023; overexpression, systematic mutation set, exacerbates toxicity PMID:27693355
- VPS29: null, systematic mutation set, moderate sensitivity PMID:14661025
- VPS36: null, systematic mutation set, strong sensitivity PMID:14661025
- VPS51: null, systematic mutation set, moderate sensitivity PMID:14661025
- VPS52: null, systematic mutation set, weak sensitivity PMID:14661025
- VRP1: null, systematic mutation set PMID:21179023
- VTS1: null, heterozygous diploid, systematic mutation set PMID:24360837; overexpression, systematic mutation set, exacerbates toxicity PMID:27693355
- WHI2: null, systematic mutation set PMID:21179023
- WHI4: null, systematic mutation set PMID:21179023
- WSC2: null, classical genetics PMID:32641451
- WSC3 (Wsc3p): null, classical genetics PMID:32641451
- WWM1: overexpression, systematic mutation set, exacerbates toxicity PMID:27693355
- XRN1: overexpression, systematic mutation set, exacerbates toxicity PMID:27693355
- YBL029W: overexpression, systematic mutation set, exacerbates toxicity PMID:27693355
- YBR196C-A: null, classical genetics PMID:37164009
- YCK1: overexpression, systematic mutation set, exacerbates toxicity PMID:27693355
- YCK3: overexpression, systematic mutation set, exacerbates toxicity PMID:27693355
- YDJ1: null, systematic mutation set, strong sensitivity PMID:14661025; null, classical genetics PMID:22851130
- YDL012C: overexpression, systematic mutation set, exacerbates toxicity PMID:27693355
- YDL118W: null, systematic mutation set, strong sensitivity PMID:14661025
- YDL204W-A: null, classical genetics PMID:37164009
- YDR124W: overexpression, systematic mutation set, exacerbates toxicity PMID:27693355
- YDR131C: overexpression, systematic mutation set, exacerbates toxicity PMID:27693355
- YDR271C: null, homozygous diploid, systematic mutation set PMID:24360837
- YDR442W: null, systematic mutation set, weak sensitivity PMID:14661025
- YDR467C: null, heterozygous diploid, systematic mutation set PMID:24360837
- YGL024W: null, systematic mutation set, strong sensitivity PMID:14661025
- YGL072C: null, systematic mutation set, weak sensitivity PMID:14661025
- YGL081W: null, systematic mutation set PMID:21179023
- YGR017W (uncharacterized protein): overexpression, systematic mutation set, exacerbates toxicity PMID:27693355
- YGR237C: null, systematic mutation set PMID:21179023
- YHR131C: overexpression, systematic mutation set, exacerbates toxicity PMID:27693355
- YIF1: overexpression, systematic mutation set, exacerbates toxicity PMID:27693355
- YIL055C: overexpression, systematic mutation set, exacerbates toxicity PMID:27693355
- YIL089W (uncharacterized protein): overexpression, systematic mutation set, exacerbates toxicity PMID:27693355
- YJL206C: overexpression, systematic mutation set, exacerbates toxicity PMID:27693355
- YJR084W: null, systematic mutation set PMID:21179023
- YKL118W: null, systematic mutation set, strong sensitivity PMID:14661025
- YLR001C: overexpression, systematic mutation set, exacerbates toxicity PMID:27693355
- YLR152C: overexpression, systematic mutation set, exacerbates toxicity PMID:27693355
- YLR177W: overexpression, systematic mutation set, exacerbates toxicity PMID:27693355
- YLR374C: null, systematic mutation set, weak sensitivity PMID:14661025
- YMD8: null, systematic mutation set PMID:21179023
- YML082W: overexpression, systematic mutation set, exacerbates toxicity PMID:27693355
- YND1: overexpression, systematic mutation set, exacerbates toxicity PMID:27693355
- YNL235C: null, systematic mutation set, moderate sensitivity PMID:14661025; null, heterozygous diploid, systematic mutation set PMID:24360837
- YOL050C: null, systematic mutation set, strong sensitivity PMID:14661025
- YOR131C (putative haloacid dehalogenase-like hydrolase): null, heterozygous diploid, systematic mutation set PMID:24360837
- YOR325W: null, heterozygous diploid, systematic mutation set PMID:24360837
- YOR331C: null, heterozygous diploid, systematic mutation set PMID:24360837
- YOR338W: overexpression, systematic mutation set, exacerbates toxicity PMID:27693355
- YOR345C: null, heterozygous diploid, systematic mutation set PMID:24360837
- YOR366W: null, heterozygous diploid, systematic mutation set PMID:24360837; null, homozygous diploid, systematic mutation set PMID:24360837
- YOR379C: null, heterozygous diploid, systematic mutation set PMID:24360837
- YOX1 (Yox1p): overexpression, systematic mutation set, exacerbates toxicity PMID:27693355
- YPC1: overexpression, systematic mutation set, exacerbates toxicity PMID:27693355
- YPK1: null, systematic mutation set, strong sensitivity PMID:14661025
- YPL150W: null, systematic mutation set PMID:21179023
- YPP1: null, heterozygous diploid, systematic mutation set PMID:24360837
- YPR096C: null, classical genetics PMID:37164009
- YTA7: null, systematic mutation set PMID:21179023; overexpression, systematic mutation set, exacerbates toxicity PMID:27693355
- ZDS1: overexpression, systematic mutation set, exacerbates toxicity PMID:27693355
- ZUO1: null, classical genetics PMID:22851130
